GO term: GDP-dissociation inhibitor binding
Species: Rattus norvegicus
Database: Gene Ontology annotations
Description: Binding to a GDP-dissociation inhibitor protein.
Identifier: GO:0051021
Synonyms: GDI binding
Parent terms: is a protein binding
Child terms with annotated genes: Rho GDP-dissociation inhibitor binding (4)
Aspect: molecular function
Evidence codes: IDA direct assay; IPI physical interaction

Genes annotated directly (4):
- Rab10 (RAB10, member RAS oncogene family): enables, IPI with Gdi1 PMID:21856246
- Rab3a (RAB3A, member RAS oncogene family): enables, IPI with Gdi1 PMID:12426384
- Rab5a (RAB5A, member RAS oncogene family): enables, IDA PMID:14709549
- Rab5al1 (Rab5a, member RAS oncogene family-like 1): enables, IDA PMID:14709549

Further genes annotated to more specific terms (4):
Hsp90aa1, Plxnb3, Rac1, Rhoa
